Organism: Homo sapiens
Source: miEAA, miRTarBase mature

microRNAs (6):
- hsa-miR-1185-1-3p
- hsa-miR-26b-5p
- hsa-miR-432-5p
- hsa-miR-1185-2-3p
- hsa-miR-335-5p
- hsa-miR-376a-3p

microRNA set: IAPP
